Gene set: DNA REPLICATION AND REPAIR SYSTEM
Species: Homo sapiens
Database: Enrichr library CM4AI U2OS Protein Localization Assemblies
Set type: subunits of a protein complex or assembly
Resource: https://cm4ai.org/

Genes (48):
- AKNA (AT-hook transcription factor)
- ALKBH2 (alkB homolog 2, alpha-ketoglutarate dependent dioxygenase)
- ARHGAP23 (Rho GTPase activating protein 23)
- B4GALT2 (beta-1,4-galactosyltransferase 2)
- CCAR2 (cell cycle and apoptosis regulator 2)
- CGAS (cyclic GMP-AMP synthase)
- CTC1 (CST telomere replication complex component 1)
- DENND2B (DENN domain containing 2B)
- DPH1 (diphthamide biosynthesis 1)
- DRC11 (dynein regulatory complex subunit 11)
- FBXL6 (F-box and leucine rich repeat protein 6)
- FBXO10 (F-box protein 10)
- FBXO33 (F-box protein 33)
- FKBPL (FKBP prolyl isomerase like)
- INAVA (innate immunity activator)
- KLHDC10 (kelch domain containing 10)
- KMT5C (lysine methyltransferase 5C)
- LSM11 (LSM11, U7 small nuclear RNA associated)
- MCM3 (minichromosome maintenance complex component 3)
- MCM5 (minichromosome maintenance complex component 5)
- MGA (MAX dimerization protein MGA)
- MPG (N-methylpurine DNA glycosylase)
- NEIL2 (nei like DNA glycosylase 2)
- PHIP (PHIP subunit of CUL4-Ring ligase complex)
- PIF1 (PIF1 5'-to-3' DNA helicase)
- PLEKHG2 (pleckstrin homology and RhoGEF domain containing G2)
- POLA2 (DNA polymerase alpha 2, accessory subunit)
- POLK (DNA polymerase kappa)
- PPM1D (protein phosphatase, Mg2+/Mn2+ dependent 1D)
- PRIM2 (DNA primase subunit 2)
- RBM43 (RNA binding motif protein 43)
- SLF1 (SMC5/6 complex localization factor 1)
- SMARCAL1 (SNF2 related chromatin remodeling annealing helicase 1)
- SMCR8 (SMCR8-C9orf72 complex subunit)
- SPATA6 (spermatogenesis associated 6)
- SPNS1 (SPNS lysolipid transporter 1, lysophospholipid)
- ST6GALNAC5 (ST6 N-acetylgalactosaminide alpha-2,6-sialyltransferase 5)
- STN1 (STN1 subunit of CST complex)
- TAF6L (TATA-box binding protein associated factor 6 like)
- TASOR (transcription activation suppressor)
- TEP1 (telomerase associated protein 1)
- TOPORS (TOP1 binding arginine/serine rich protein, E3 ubiquitin ligase)
- TRIM33 (tripartite motif containing 33)
- TSEN34 (tRNA splicing endonuclease subunit 34)
- WDR13 (WD repeat domain 13)
- ZBTB7B (zinc finger and BTB domain containing 7B)
- ZC3H3 (zinc finger CCCH-type containing 3)
- ZRANB3 (zinc finger RANBP2-type containing 3)
